resistance to chemicals: decreased (bathocuproine disulfonic acid)
Candida albicans SC5314, Candida Genome Database phenotype annotations

Parent terms: is a resistance to chemicals: decreased

Genes whose perturbation gives this phenotype (1):
- CTR1 (high-affinity Cu transporter): null, homozygous diploid, classical genetics PMID:27362522
